integrin-mediated signaling pathway (GO:0007229)
Mus musculus, miEAA, GO Annotations indirect mature

microRNAs (121):
mmu-let-7b-5p, mmu-let-7e-5p, mmu-miR-10a-5p, mmu-miR-10b-5p, mmu-miR-1190, mmu-miR-1192, mmu-miR-1195, mmu-miR-122-5p, mmu-miR-124-3p, mmu-miR-125b-2-3p, mmu-miR-126a-3p, mmu-miR-129-5p, mmu-miR-1298-5p, mmu-miR-133a-3p, mmu-miR-136-5p, mmu-miR-140-3p, mmu-miR-143-3p, mmu-miR-148a-3p, mmu-miR-148b-3p, mmu-miR-149-5p, mmu-miR-152-3p, mmu-miR-155-5p, mmu-miR-15a-5p, mmu-miR-15b-5p, mmu-miR-16-5p,
mmu-miR-17-5p, mmu-miR-181a-5p, mmu-miR-185-5p, mmu-miR-1892, mmu-miR-1894-5p, mmu-miR-1902, mmu-miR-1906, mmu-miR-1907, mmu-miR-190a-5p, mmu-miR-1930-5p, mmu-miR-1954, mmu-miR-195a-5p, mmu-miR-1960, mmu-miR-1968-5p, mmu-miR-199a-5p, mmu-miR-19b-3p, mmu-miR-1a-3p, mmu-miR-200a-3p, mmu-miR-203-3p, mmu-miR-206-3p, mmu-miR-207, mmu-miR-212-5p, mmu-miR-214-3p, mmu-miR-223-3p, mmu-miR-224-5p,
mmu-miR-24-3p, mmu-miR-26a-1-3p, mmu-miR-26a-5p, mmu-miR-290a-5p, mmu-miR-292a-5p, mmu-miR-297a-5p, mmu-miR-29a-3p, mmu-miR-29b-1-5p, mmu-miR-29b-3p, mmu-miR-301b-3p, mmu-miR-3082-5p, mmu-miR-3086-3p, mmu-miR-3089-5p, mmu-miR-31-5p, mmu-miR-3106-5p, mmu-miR-3108-5p, mmu-miR-320-3p, mmu-miR-322-5p, mmu-miR-324-3p, mmu-miR-329-3p, mmu-miR-330-5p, mmu-miR-337-3p, mmu-miR-338-5p, mmu-miR-339-5p, mmu-miR-340-5p,
mmu-miR-342-3p, mmu-miR-343, mmu-miR-3473a, mmu-miR-3473c, mmu-miR-34b-5p, mmu-miR-362-3p, mmu-miR-362-5p, mmu-miR-377-3p, mmu-miR-381-3p, mmu-miR-3964, mmu-miR-3968, mmu-miR-409-5p, mmu-miR-425-5p, mmu-miR-466d-5p, mmu-miR-466f, mmu-miR-466h-5p, mmu-miR-466i-5p, mmu-miR-466j, mmu-miR-466k, mmu-miR-466l-5p, mmu-miR-466m-5p, mmu-miR-466n-5p, mmu-miR-495-3p, mmu-miR-497a-5p, mmu-miR-5098,
mmu-miR-5100, mmu-miR-5116, mmu-miR-5120, mmu-miR-539-3p, mmu-miR-541-5p, mmu-miR-666-3p, mmu-miR-669f-3p, mmu-miR-669m-5p, mmu-miR-677-5p, mmu-miR-706, mmu-miR-709, mmu-miR-713, mmu-miR-741-3p, mmu-miR-758-3p, mmu-miR-761, mmu-miR-7a-5p, mmu-miR-7b-5p, mmu-miR-802-5p, mmu-miR-882, mmu-miR-883a-5p, mmu-miR-9-5p
